Organism: Xenopus laevis
Source: Gene Ontology annotations
Aspect: biological process
Evidence codes: IEA electronic annotation

Genes annotated directly (2):
- dhfr.L (dihydrofolate reductase L homeolog): acts upstream of or within, IEA
- mthfd1l.L (methylenetetrahydrofolate dehydrogenase (NADP+ dependent) 1 like L homeolog): acts upstream of or within, IEA

Further genes annotated to more specific terms (11):
- aldh1l1.L (aldehyde dehydrogenase 1 family member L1 L homeolog)
- aldh1l2.L (aldehyde dehydrogenase 1 family member L2 L homeolog)
- aldh1l2.S (aldehyde dehydrogenase 1 family member L2 S homeolog)
- gch1.L (GTP cyclohydrolase 1 L homeolog)
- gch1.S (GTP cyclohydrolase 1 S homeolog)
- mthfd1.L (methylenetetrahydrofolate dehydrogenase (NADP+ dependent) 1, methenyltetrahydrofolate cyclohydrolase, formyltetrahydrofolate synthetase L homeolog)
- mthfr.L (methylenetetrahydrofolate reductase (NAD(P)H) L homeolog)
- mthfr.S (methylenetetrahydrofolate reductase (NAD(P)H) S homeolog)
- shmt1.L (serine hydroxymethyltransferase 1 (soluble) L homeolog)
- shmt2.L (serine hydroxymethyltransferase 2 (mitochondrial) L homeolog)
- shmt2.S (serine hydroxymethyltransferase 2 (mitochondrial) S homeolog)

GO term: tetrahydrofolate metabolic process
The chemical reactions and pathways involving tetrahydrofolate, 5,6,7,8-tetrahydrofolic acid, a folate derivative bearing additional hydrogens on the pterin group.
Identifier: GO:0046653
Synonyms: tetrahydrofolate metabolism
Parent terms: is a folic acid-containing compound metabolic process
Child terms with annotated genes: 10-formyltetrahydrofolate metabolic process (4); tetrahydrofolate biosynthetic process (10)
